Organism: Homo sapiens
Source: Enrichr library Virus-Host PPI P-HIPSTer 2020
Set type: human proteins that interact, or are predicted to interact, with a virus or viral protein
Resource: http://phipster.org/

Genes (30):
PLXNB2, SEMA5A, FASLG, STAT3, VARS1, DTX3, SEMA3C, BAG3, CTNNB1, SEMA5B, FN1, PFAS, STAT1, PLXNB3, SEMA3G, HSP90AB1, PLXNB1, SEMA6C, SEMA3F, SEMA4G, VCAM1, DIAPH1, SRC, SRPK2, PLXNA1,
PLXNA4, PLXNC1, PLXNA2, GRB2, ITGA4

Gene set: Vaccinia virus Ankara Semaphorin-like protein f1
